Organism: Homo sapiens
Source: Enrichr library Rare Diseases AutoRIF Gene Lists
Set type: genes associated with a disease
Resource: https://amp.pharm.mssm.edu/geneshot/

Genes (138):
NODAL, TP53, SOST, GAB2, PI3, CD44, FES, SETBP1, CYP3A5, RUNX1, JAK1, TET2, VIT, REN, CD1A, CASP8, DCC, CD9, MITF, IDH2, BCL2L11, ENPP3, HRC, FGFR1, FLT3,
MAL, PGD, ASXL1, MEN1, CD4, CASP3, CSF3R, EZH2, NGF, CD2, GDA, CD58, PTEN, IDH1, FOXP3, ACE, BAD, ICAM1, IL3RA, CD34, CHIC2, ZMYM2, MPL, PTH, CBFB,
F2, U2AF1, IL13, ASL, STAT3, NF1, KDR, ITCH, PRKG2, HP, MSC, CRP, MVD, MRAS, CCL2, CD14, CD33, BAX, RAC1, PGF, FGF2, LCK, TNF, RAC2, GAL,
CA2, CD19, DNMT1, NRAS, CD52, CD38, BCR, CD63, AVIL, MKI67, CD68, KRAS, PIK3CB, CD69, MYC, GRB2, SYK, IL2RA, MTOR, JAK2, ABL1, F3, C2, PDGFRA, CALR,
SF3B1, RUNX1T1, DKK1, CD59, DNMT3A, CEL, BCL2L1, FIP1L1, PTPN6, OLAH, CBL, SRSF2, CIC, EPCAM, PTPN11, SARS1, BTK, FYN, KIT, ANG, LAT, CYP3A4, SRC, CDA, APC,
LYN, CD22, ETV6, MPO, TPSAB1, ATM, CD5, MYH11, IL6, PDGFRB, BRAF, KY, NPM1

Gene set: Systemic mastocytosis
